# PMC7668098-pnas.2011884117.sd16.xlsx-GABA Conc Hu-up GREs Genes-Genename

Organism: Homo sapiens
Source: Enrichr library Rummagene signatures
Set type: gene sets mined from supplementary tables of open-access papers
Resource: https://rummagene.com/

Labelled up (77):
GNRHR, PHYKPL, ASTE1, SYNPO2, PCARE, SLX4IP, SLFN13, SNAI2, ARHGAP15, FREM2, STYXL1, STARD4, FBXO44, EGF, ACKR3, BDH1, BRD1, MELTF, EDNRA, FBLN1, KIZ, ITGA1, AGPAT4, AHI1, CENPW,
INSYN2B, SDR16C5, PTGER3, ANKRD49, DNAH6, SUSD1, KIAA0040, CDCA7L, TBX3, FAM110C, TRPA1, SGCZ, CHMP3, SPATA17, DCN, ZNF518B, NMU, TMEM175, ADAM12, CYP26A1, MAP3K7CL, PCDH7, PENK, RSPO3, NFYB,
ADAMTS20, PISD, CCDC170, SLFN11, SLC17A8, PLA2G4A, PLG, IQGAP2, STING1, COA6, FFAR4, CCNA1, HDDC2, RAD52, LYN, PCCB, TRPC6, RNF103-CHMP3, AHR, ZMAT4, CD24, TMEM232, RBM47, AP1S3, SLC12A8,
CPNE8, RFC5

Study: PMC7668098
